# mazindol

Organism: Homo sapiens
Source: DSigDB
Evidence: approved drug, PubChem bioassay activity

Targets (3):
- SLC6A2 (solute carrier family 6 member 2): IC50 0.0049 uM; Ki 0.018 uM
- SLC6A3 (solute carrier family 6 member 3): IC50 0.022 uM; IC50 0.0221 uM; Ki 0.0221 uM; IC50 0.043 uM
- SLC6A4 (solute carrier family 6 member 4): Ki 0.05 uM; IC50 0.094 uM
